Organism: Homo sapiens
Source: DSigDB
Evidence: text mining of abstracts

Genes named with it (158):
- SHBG: PMID 21395972, 22845729, 22240638, 22377677, 20531458, 23212146
- GNAS: PMID 20427508, 24678936, 22456068, 24959527, 21245817
- CYLD: PMID 20017131, 20180556, 20377200, 21818470, 21411917, 23449697
- IGLL2P: PMID 22066172, 24784745, 23945893, 21436572, 23706945, 23665690
- CFB: PMID 22470970, 22519115, 24591585, 24596499, 23252890, 24271087
- PGP: PMID 24836526, 23420334, 23732237, 24654797, 23524386, 24773563
- PLEC: PMID 20479960, 22502523, 24402364, 23229057, 23898644, 22257029
- PRCP: PMID 21826355, 24050605, 20196496, 21406096, 21722623, 22322243
- AATF: PMID 23092211, 24267055, 23893290, 24893121, 20338153, 20338153
- MGP: PMID 21531376, 23490272, 20368306, 22812249, 23506394, 21295170
- ME3: PMID 21863348, 22307782, 21315475, 21315475, 24338681
- DMP1: PMID 20012997, 20059333, 24334408, 24334408, 21177780, 23877588
- RUNX2: PMID 21335908, 21608250, 23093762, 20975218, 23742540, 22667617
- VDR: PMID 22213316, 23081732, 21508631, 23178257, 21186020, 24028402
- BEST1: PMID 21182919, 22023758, 22460188, 21437561, 20418432, 21437516
- SLC15A4: PMID 22645553, 24268791, 21606317, 21502185, 23133521, 22649273
- PTH: PMID 20347512, 20452474, 21406649, 21337773, 24089159, 24217217
- TTR: PMID 22883034, 24559012, 24506408, 23165564, 22033193
- CYP2C8 (cytochrome P450 family 2 subfamily C member 8): PMID 20200973, 20150282, 20568016, 23872713, 23530237, 21700898
- MAS1: PMID 21671290, 20126766, 20481523, 22374911, 20864392, 21785784
- PHB1: PMID 19765985, 24028026, 20949949, 23498684, 22456236, 24666749
- CSTB: PMID 23229351, 19908224, 23166917, 19740653, 22516552, 21973076
- TP53: PMID 23211092, 20435782, 21903246, 21976981, 24922341
- RHO: PMID 24487866, 21524648, 24015751, 23501591, 22084216
- FGF23: PMID 24747427, 20628536, 22164160, 21976371, 20472109, 23485887
- FBN2: PMID 21881782, 22146960, 23002600, 23537200, 23535831
- BTF3P11: PMID 22161252, 22506239, 23124853, 20882756, 23787550, 20796178
- CYGB (cytoglobin): PMID 20347976, 20568016, 20557086, 20424489, 21077444, 23094926
- IGLL1: PMID 22328283, 20107261, 22030227, 22720597, 24779781, 22754469
- PMP2: PMID 24547683, 21241104, 21480533, 24483073, 21104762, 22623027
- SIL1: PMID 24881381, 22161252, 19943811, 22588925, 24652076
- PLXNA3: PMID 22370392, 21184060, 20351426, 23833814, 20308040, 22519101
- CEACAM1 (CEA cell adhesion molecule 1): PMID 21837450, 21077725, 20721639, 22164160, 23745443, 21531430
- CXCR1: PMID 23843922, 22725612, 22311805, 21739949, 24575902, 21381642
- GCK: PMID 22353596, 20362521, 23214245, 23789648, 22420486
- KRT31: PMID 22167938, 21717863, 25029346, 24992006, 20694445, 21805012
- CROT: PMID 21426554, 22118559, 21428250, 22404831, 21143719, 23258987
- AHI1: PMID 24720201, 21670871, 23886246, 23906857, 22628542
- PARN: PMID 23325314, 24213639, 24027589, 24498126, 21700300, 24768174
- SLC17A5: PMID 24511761, 22870892, 24381623, 23003118, 24791011, 23486577
- IL10: PMID 21763300, 24810599, 21600051, 22382217, 22382217, 20502401
- ACP2: PMID 24245195, 24320607, 20556375, 22912628, 24402364, 23180403
- SOST: PMID 22767636, 21220409, 24187403, 24948144, 23430206, 23941761
- FLVCR1: PMID 22962602, 19444629, 23073370, 23916209, 21968116, 23498868
- PRL: PMID 25039110, 24029021, 24240063, 21082232, 24472299, 23565401
- DECR1: PMID 23506613, 24957892, 21117892, 24021835, 25061751, 22868225
- SNRPB: PMID 22093972, 21436564, 21790083, 21683580, 21634171, 21252432
- RPL22: PMID 21516993, 23233971, 24657912, 21138514, 22863242, 24833034
- DNER: PMID 21794978, 20334967, 21141883, 23116537, 22103218, 19703765
- ACE: PMID 21254775, 21406096, 22368897, 24089163, 21590741, 21786575
- FN1: PMID 23466870, 19191311, 24478288, 25075326, 23703894
- NDUFAB1: PMID 22165227, 24701922, 23620803, 20970327, 20566043
- ATP1B1: PMID 24093800, 24034812, 21752464, 20023033, 22625871, 21443014
- MRS2: PMID 24482717, 23084333, 23509468, 23865697, 24217122, 24060725
- KRT6B: PMID 22248748, 22208392, 23474258, 22149490, 24039010, 24812953
- CXXC1: PMID 23413130, 22087764, 21292725, 20845489, 20004751, 20004751
- GGT2P: PMID 20953424, 23322558, 24450044, 22946367, 20848887, 22476966
- CYP24A1: PMID 24601885, 20347976, 23698235, 23872713, 24466413, 20665672
- INS: PMID 24497465, 21394533, 21656913, 21656913, 19906145, 21095625
- SLC7A1: PMID 23515150, 24417102, 24013895, 24960015, 24912229, 23359927
- ALB: PMID 24393428, 20412267, 20019114, 21974758, 22362905, 20954134
- POMC: PMID 25051611, 22966761, 22536373, 21279464, 21429060, 22285385
- HSD11B1: PMID 24471069, 19736246, 22877974, 24381623, 24506408, 24131677
- PHETA1: PMID 23702071, 21444104, 24571739, 21505770, 21715159, 24113511
- SYF2 (SYF2 pre-mRNA splicing factor): PMID 24682987, 22442737, 22413322, 21164864, 23652382, 24784079
- CASP3: PMID 23171224, 23632460, 23898892, 24117073, 19665452, 23567861
- CCNDBP1: PMID 22399735, 19952739, 23865697, 21492018, 21904825, 20150282
- NDUFA5: PMID 22197497, 21445771, 21732010, 19961238, 19961238, 24021835
- REXO1L1P: PMID 21557843, 19937669, 24007815, 24178339, 19665452
- SLC25A20: PMID 22242482, 22413330, 20497645, 23862451, 23538954, 24916117
- HPD: PMID 21904801, 24722001, 24510889, 23592296, 24339966, 24514873
- MUC7: PMID 24191466, 24418612, 21790079, 24784079, 21560836, 23023902
- TNF: PMID 21573053, 21987408, 20059427, 23836086, 21483995, 21483995
- PCK2: PMID 20926158, 22307782, 24128573, 24338046, 21315475
- LNPEP: PMID 22776253, 23876504, 23185245, 20602274, 21657017, 24205376
- GPX1: PMID 24491646, 20352372, 21074855, 24894831, 20833006, 24370590
- BBS9: PMID 23500555, 24176366, 20471057, 21229766, 24645476, 24282948
- TXN: PMID 21796317, 25049826, 23597765, 20353251, 24664517, 22625871
- F9: PMID 23702071, 23458828, 23162396, 23054946, 21398434, 23087553
- YWHAG: PMID 22836492, 22078969, 22335781, 22828320, 21715159, 23878023
- FLT3LG: PMID 21546685, 23955167, 22466661, 21377185, 22367749, 22997974
- ATP8A2: PMID 20032262, 21684794, 20501031, 20057083, 22154589, 20387242
- DDR2: PMID 22118908, 21666012, 20121060, 20709838, 21820562, 23609063
- USO1: PMID 20162650, 22489021, 23251494, 22732331, 24824185, 23018228
- SERPINA6: PMID 21560836, 22245762, 21258160, 22581996, 23668874, 23186954
- DNMT1: PMID 21805956, 23798310, 24591082, 23400652, 19810098, 22971654
- F3: PMID 23702071, 20923413, 23147696, 23458828, 22089803, 21398434
- CASR: PMID 20558539, 21874319, 22137721, 22823022, 20200973, 23233539
- CSN2: PMID 23446791, 24124299, 24985005, 22918100, 22368338, 23033641
- IGF1: PMID 23032105, 23032105, 23451261, 22311343, 20368306, 24129944
- ALDH7A1: PMID 23229351, 19908224, 23166917, 22516552, 21973076
- SMOX (spermine oxidase): PMID 20861560, 23317522, 21826414, 23732004, 24922354, 23477409
- AURKC: PMID 23992391, 20085455, 20085455, 22828320, 22828320
- SMC3: PMID 23167702, 23003677, 24659457, 20355651, 21634001, 22515066
- CYCS: PMID 21212880, 23226297, 23632460, 23898892, 23041170, 23567861
- CMPK1: PMID 24108086, 23901520, 20934250, 24754874, 23245889, 22655362
- MAPK3: PMID 23652547, 20180400, 22579669, 21914460, 24117073, 23669253
- KL (klotho): PMID 22551879, 24228204, 24601885, 23961477, 21525854, 20962635
- TRAPPC9 (trafficking protein particle complex subunit 9): PMID 20338613, 21404688, 21644148, 23863429, 20965722, 21865035
- TPM3: PMID 24104578, 21368974, 24734613, 21510378, 21530422
- ARSH: PMID 24426021, 21391790, 21491249, 22493162, 22417420
- PRSS3: PMID 23988809, 24957729, 23652971, 24687556, 24148449, 20128635
- PNPLA3: PMID 23442371, 23975746, 21273999, 22808350, 21082232, 20514101
- SOD1: PMID 22353596, 20936816, 21117892, 23686471, 21043103
- IGFBP1: PMID 23032105, 23031602, 20953845, 23711232, 22145450, 21426456
- PR@: PMID 21622551, 20737648, 22413322, 21090278, 23374070, 20415059
- NOC2L: PMID 23085286, 22295773, 20940912, 21137386, 22903546, 22354467
- SLC34A2: PMID 22235299, 22538947, 21426981, 25049596, 23873558
- PPT1: PMID 24933901, 21418208, 24881404, 24037731, 21398318, 20697875
- HMGN4: PMID 22842861, 21956242, 20222666, 23328887, 22731826, 24103303
- TGM2: PMID 23466870, 23466870, 22720168, 23607045, 20387675
- PRDX5: PMID 24677779, 21194623, 22391922, 23632460, 22003958, 22424185
- TARBP2: PMID 21554408, 20570000, 22851375, 24872881, 21058992
- MYB (MYB proto-oncogene, transcription factor): PMID 22952851, 22899310, 24111723, 21443014, 23670044
- TWIST1: PMID 22820497, 23399166, 23466123, 23466123, 24550322
- PITX1: PMID 23793578, 22634906, 20433437, 20402341, 22320145, 24656313
- JUP: PMID 20345946, 25009839, 23757281, 24739232, 20948290, 25061751
- BMP2: PMID 22812249, 23506394, 23506394, 22536373, 20396349
- IGLL3P: PMID 24380439, 21789508, 21792514, 22347222, 21398318, 22269054
- HSD17B4: PMID 24854576, 23547048, 22871095, 22377677, 23212146
- GDF15: PMID 24059169, 22502751, 23194098, 21384747, 23111696
- ZRSR2: PMID 21717741, 20398914, 21453937, 20638104, 21592661, 20527176
- DIANPH: PMID 22406438, 22812251, 23355027, 20237457, 24714513, 22248195
- OPTN: PMID 23923771, 21833311, 24656313, 20491972, 22436214, 24713147
- RAPGEF5: PMID 23539231, 22265240, 21310821, 22133837, 21810769, 22595391
- CFDP1: PMID 23708885, 22662000, 21701937, 21946027, 20561451, 24995099
- DLD: PMID 23149714, 22509567, 21891975, 23592296, 21726869, 22948289
- NPHS1: PMID 21480514, 24367993, 21566309, 22106404, 23326796, 23456523
- PAH: PMID 22286377, 22169710, 21861354, 21444104, 23352389, 23352389
- NR4A3: PMID 24959627, 22877741, 20527176, 21800061, 22720553, 20935381
- LBR: PMID 20137917, 22295638, 20926291, 23498684, 22677086, 21718149
- HBB (hemoglobin subunit beta): PMID 20019114, 22212621, 22362905, 22189808, 21541452, 23343545
- MTR: PMID 22946013, 23400652, 21660561, 21903714, 24250862, 23930170
- HSD17B6: PMID 23530523, 21789492, 23356342, 23110389, 21780774, 19937669
- GGH: PMID 22192195, 23031602, 21874586, 21170873, 19793331, 23591845
- CST3: PMID 20500848, 24311704, 21921144, 20185899, 24667560
- MINDY3: PMID 22514551, 22514551, 24906887, 24158465, 24491646, 23953824
- AURKB: PMID 22914168, 21256935, 24728072, 23547783, 20583094, 20085455
- ESR1: PMID 23036732, 20633926, 22311517, 22424185, 21595855, 24117073
- KLK8: PMID 21956286, 22817325, 24170097, 23154269, 23137009, 21744158
- ACHE: PMID 21496282, 22470865, 19732756, 20347727, 22506828, 24964273
- LDHA: PMID 23281835, 24121637, 21975335, 24063085, 21398434, 20727063
- FEZF1: PMID 21416528, 24908514, 24844447, 23134482, 24573224, 22659010
- TCP1: PMID 23327822, 23905878, 23796121, 23463658, 20607037, 23529641
- PRDX2 (peroxiredoxin 2): PMID 20107492, 20121060, 21687717, 20018679, 20013191
- PHEX: PMID 23813354, 22934198, 24926462, 23700148, 24684036
- IL6: PMID 21520835, 23528898, 24062607, 24062607, 23090360, 24656313
- PALLD: PMID 24864237, 20060669, 22394556, 22308710, 20459042, 22560038
- LEP: PMID 22307070, 22868829, 25070319, 22026336, 22210233, 22089767
- DKK1: PMID 23878759, 23878759, 22039012, 22268507, 24948144, 23258987
- WDTC1: PMID 24487286, 24409305, 23609063, 21722623, 23761332, 23114964
- ASRGL1: PMID 22028971, 21985813, 23586513, 24676846, 21841329, 22295813
- MPO (myeloperoxidase): PMID 24960015, 22248801, 25029346, 23819294, 21717765, 23992639
- SPRR2A: PMID 24318401, 23902405, 23425209, 21635276, 23631888, 21429060
- GRDX: PMID 21716335, 21595203, 24734624, 22413318, 22413278
- CYREN: PMID 21504062, 23318272, 24136110, 23065754, 20444565, 20851612
- SLC25A16: PMID 21457627, 23898382, 21476750, 21625871, 22885800
- TNFAIP1: PMID 23719545, 23402713, 21093990, 22111822, 22717218, 23919810

Compound: PHOSPHINE
